# fibrillary astrocytoma

Organism: Caenorhabditis elegans
Source: Alliance of Genome Resources disease annotations
Evidence codes: IEA electronic annotation

A malignant astrocytoma that is characterized as a low grade astrocytoma and has material basis in neoplastic astrocytes.

Associated genes (1):
- let-60 (Ras protein let-60): marker via orthology, IEA based on KRAS (Hsa)

Identifier: DOID:6726
Synonyms: fibrillary astrocytic tumors; fibrillary astrocytomas; fibrous astrocytoma
Parent terms: is a malignant astrocytoma
